Organism: Danio rerio
Source: FishEnrichr library GO Biological Process 2018
Set type: genes annotated to a Gene Ontology biological process

Genes (18):
si:dkey-169i5, zgc:123297, si:dkey-192g7, cd276, cabz01076234, si:dkey-71p21, zgc:153911, si:dkey-208m12, LOC797620, zgc:194627, vtcn1, si:dkey-222p3, csk, samhd1a, zgc:162154, si:ch73-236c18, zgc:172120, cabz01076234.2

Gene set: regulation of immune response (GO:0050776)
